Organism: Homo sapiens
Source: Harmonizome dataset GeneRIF Biological Term Annotations
Set type: biological term
Association: gene-biological term associations from literature-supported statements describing functions of genes
Measurement: association by literature curation

Genes (9):
ARC BACE1 CHRM1 CHRM2 CHRM3 CHRM4 CHRM5 EGFR GNAQ

Gene set: machr
